# iron-sulfur cluster binding

Organism: Dictyostelium discoideum
Source: Gene Ontology annotations
Aspect: molecular function
Evidence codes: IBA biological aspect of ancestor; IEA electronic annotation

Binding to an iron-sulfur cluster, a combination of iron and sulfur atoms.

Genes annotated directly (4):
- DDB_G0285329 (nucleotide binding protein 1-like protein): enables, IEA; IBA
- DDB_G0290027 (bolA family protein): enables, IBA
- nubp1 (nucleotide binding protein 1): enables, IEA; IBA
- nubp2 (nucleotide binding protein 2): enables, IEA; IBA

Genes annotated directly: enables, IEA (18):
- sdhB (complex II, iron-sulfur protein subunit)
- isca1 (hypothetical protein)
- ndufs7 (NADH dehydrogenase Fe-S protein 7)
- pyd1 (dihydropyrimidine dehydrogenase)
- DDB_G0287079 (hypothetical protein)
- DDB_G0283003 (hypothetical protein)
- DDB_G0267486 (hypothetical protein)
- xdh (xanthine dehydrogenase)
- nfu1 (NIF system FeS cluster assembly domain-containing protein)
- DDB_G0280411 (hypothetical protein)
- elp3 (GCN5-related N-acetyltransferase)
- rsc43 (hypothetical protein)
- mocs1 (molybdenum cofactor synthesis 1)
- nubpl (Mrp/NBP35 family protein)
- DDB_G0288255 (hypothetical protein)
- etfdh (electron transfer flavoprotein-ubiquinone oxidoreductase)
- DDB_G0284809 (HesB/YadR/YfhF domain-containing protein)
- nad11

Further genes annotated to more specific terms (12):
- aco1 (aconitate hydratase)
- aco2 (aconitase, mitochondrial)
- DDB_G0267712 (hypothetical protein)
- DDB_G0274303 (hypothetical protein)
- DDB_G0280747 (hypothetical protein)
- dph1 (diphthamide biosynthesis protein 1)
- dph2 (diphthamide biosynthesis protein 2)
- fxn (hypothetical protein)
- ndufs8 (NADH dehydrogenase Fe-S protein 8)
- ndufv1 (NADH dehydrogenase ubiquinone flavoprotein 1)
- prpD (hypothetical protein)
- ucr (Rieske iron-sulfur protein)

Identifier: GO:0051536
Synonyms: Fe/S binding; iron sulfur cluster binding; iron sulphur cluster binding; iron-sulphur cluster binding
Parent terms: is a metal cluster binding
Child terms with annotated genes: 2 iron, 2 sulfur cluster binding (14); 3 iron, 4 sulfur cluster binding (1); 4 iron, 4 sulfur cluster binding (17)
